# ABC-type taurine transporter transporter activity

Organism: Pseudomonas aeruginosa PAO1
Source: Gene Ontology annotations
Aspect: molecular function
Evidence codes: IEA electronic annotation

Enables the transfer of taurine from one side of a membrane to the other according to the reaction: ATP + H2O + taurine(out) = ADP + phosphate + taurine(in).

Genes annotated directly (1):
- PA3937 (taurine ABC transporter ATP-binding protein): enables, IEA

Identifier: GO:0015411
Synonyms: taurine ABC transporter
Parent terms: is a taurine transmembrane transporter activity; is a ABC-type alkanesulfonate transporter transporter activity
